# actin filament bundle organization

Organism: Homo sapiens
Source: Gene Ontology annotations
Aspect: biological process
Evidence codes: IBA biological aspect of ancestor; IEA electronic annotation; IMP mutant phenotype; ISS sequence or structural similarity

A process that results in the assembly, arrangement of constituent parts, or disassembly of an actin filament bundle.

Genes annotated directly (4):
- DNM2 (dynamin 2): involved in, IMP PMID:19605363; ISS
- RFLNA (refilin A): involved in, IEA; IBA
- RFLNB (refilin B): involved in, IEA; IBA
- EEF1A1 (eukaryotic translation elongation factor 1 alpha 1): involved in, ISS

Further genes annotated to more specific terms (61):
ACTN1, ADD1, ADD2, AIF1, AIF1L, ARRB1, BAIAP2, BAIAP2L1, BAIAP2L2, CALD1, CNP, CORO1B, CUL3, DMTN, DPYSL3, EPS8, ESPN, ESPNL, EZR, FAM107A, FAM171A1, FHDC1, FMN1, FMN2, FSCN1,
FSCN2, FSCN3, HSP90B1, ILK, ITGB5, KCTD13, LCP1, LIMA1, LIMD2, LIMS1, LUZP1, MARCKS, MICAL1, MYL9, MYO1B, NEDD9, PARVA, PAWR, PDLIM1, PDXP, PHACTR1, PLS1, PLS3, RHOA, RHOD,
SHROOM1, SHTN1, SORBS1, SPIRE1, SPIRE2, SRC, SWAP70, TNFAIP1, USH1C, WASL, ZYX

Identifier: GO:0061572
Parent terms: is a actin filament organization
Child terms with annotated genes: actin filament bundle assembly (61); actin filament bundle distribution (1); formin-nucleated actin cable organization (5)
